Disease: Carey-Fineman-Ziter syndrome 1
Species: Mus musculus
Database: Alliance of Genome Resources disease annotations
Description: A Carey-Fineman-Ziter syndrome characterized by hypotonia, Moebius sequence (bilateral congenital facial palsy with impairment of ocular abduction), Pierre Robin complex (micrognathia, glossoptosis, and high-arched or cleft palate), delayed motor milestones, and failure to thrive that has material basis in homozygous or compound heterozygous mutation in the MYMK gene on chromosome 9q34.
Identifier: DOID:0061115
Synonyms: CFZS1
Parent terms: is a autosomal recessive disease; is a Carey-Fineman-Ziter syndrome
Evidence codes: IEA electronic annotation

Associated genes (1):
- Mymk (myomaker, myoblast fusion factor): implicated via orthology, IEA based on MYMK (Hsa)
